# Sarcomatoid Mesothelioma

Organism: Homo sapiens
Source: DisGeNET, all sources
Class: Neoplastic Process

Score 0.1 to 0.3 (1):
- CDKN2A (cyclin dependent kinase inhibitor 2A)

Score below 0.1, mostly text-mined (9):
CALB2 CLDN4 DPP4 MTAP MUC4 WT1 BAP1 CD274 H3P10

UMLS: C0334513
